Pandalus borealis: curated Gene Ontology annotations
Source: UniProt-GOA
Evidence codes: IC inferred by curator; IDA direct assay; NAS non-traceable author statement

collagen catabolic process (biological process, GO:0030574)
- Cys (Crustapain): involved in, IDA PMID:12869537

digestion (biological process, GO:0007586)
- Cys: involved in, NAS PMID:12869537

protein catabolic process (biological process, GO:0030163)
- Cys: involved in, NAS PMID:12869537

cysteine-type peptidase activity (molecular function, GO:0008234)
- Cys: enables, IDA PMID:12869537

extracellular region (cellular component, GO:0005576)
- Cys: located in, IC PMID:12869537
